Organism: Mus musculus
Source: Gene Ontology annotations
Aspect: biological process
Evidence codes: IEA electronic annotation; IMP mutant phenotype; ISO sequence orthology

Genes annotated directly (7):
- Shank3 (SH3 and multiple ankyrin repeat domains 3): involved in, IMP (occurs in hippocampal neuron) PMID:21795692; ISO; IEA
- Unc13a (unc-13 homolog A): involved in, IMP (occurs in postsynapse; regulates amyloid precursor protein metabolic process) PMID:23070049
- Nlgn3 (neuroligin 3): involved in, IMP (occurs in pyramidal neuron; occurs in hippocampal neuron) PMID:21642956
- Necab2 (N-terminal EF-hand calcium binding protein 2): involved in, IEA; ISO
- Adrb2 (adrenergic receptor, beta 2): involved in, IEA; ISO
- Prnp (prion protein): involved in, IEA; ISO
- Ephb2 (Eph receptor B2): involved in, IMP (causally upstream of positive regulation of long-term synaptic potentiation; occurs in dentate gyrus granule cell) PMID:21113149

Genes annotated directly: acts upstream of, ISO (4):
Ccl2 Ccr2 Ifng Ifngr2

GO term: positive regulation of glutamate receptor signaling pathway
Any process that activates or increases the frequency, rate or extent of glutamate receptor signaling pathway.
Identifier: GO:1900451
Synonyms: activation of glutamate signaling pathway; activation of glutamate signalling pathway; positive regulation of glutamate signaling pathway; positive regulation of glutamate signalling pathway; up regulation of glutamate receptor signaling pathway; up regulation of glutamate signaling pathway
Parent terms: is a positive regulation of signal transduction; is a regulation of glutamate receptor signaling pathway
Regulates: positively regulates glutamate receptor signaling pathway
